Monieziasis
Homo sapiens, Harmonizome dataset DISEASES Text-mining Gene-Disease Association Evidence Scores 2025

Set type: disease
Association: gene-disease associations from automated text-mining of biomedical literature
Measurement: association by text-mining

Genes (8):
CPT1C PGA4 PGA3 NFYC PGA5 TSPO CD59 CTSL
